Organism: Rattus norvegicus
Source: TFLink, small- and large-scale evidence

Targets (14):
Gnrhr Cyp24a1 Fn1 Mt1a Myf6 Rho Myog Afp Bglap Actb Rbp2 Dbh Acta1 Prl

Transcription factor: Tbp (TATA box binding protein)
